# response to dopamine

Organism: Rattus norvegicus
Source: Gene Ontology annotations
Aspect: biological process
Evidence codes: IEP expression pattern; ISO sequence orthology

Any process that results in a change in state or activity of a cell or an organism (in terms of movement, secretion, enzyme production, gene expression, etc.) as a result of a dopamine stimulus.

Genes annotated directly (2):
- Comt (catechol-O-methyltransferase): acts upstream of or within, ISO
- Fcsk (fucose kinase): involved in, IEP PMID:6331424

Further genes annotated to more specific terms (46):
Adcy5 Adcy6 Dnm2 Dorip1 Drd1 Drd2 Drd3 Drd4 Drd5 Flna Gna11 Gna12 Gna14 Gna15 Gnai1 Gnal Gnao1 Gnaq Gnas Gnb5 Gper1 Gsk3b Hcn3 Hdac2 Htr1a
Htr2a Htr2b Htr2c Htr3a Htr3b Htr4 Htr6 Htr7 Htt Id1 Klf16 Lrrk2 Ncstn Nherf1 Oprm1 Ptger1 Rgs9 Sin3a Slc1a1 Slc6a4 Tgm2

Identifier: GO:1903350
Parent terms: is a response to catecholamine
Child terms with annotated genes: cellular response to dopamine (46)
